Organism: Mus musculus
Source: Enrichr library MGI Mammalian Phenotype 2017
Set type: genes associated with a phenotype

Genes (10):
- Soat1 (sterol O-acyltransferase 1)
- Foxq1 (forkhead box Q1)
- Prss8 (serine protease 8 (prostasin))
- Krt17 (keratin 17)
- C8ORF44-SGK3
- Dsp (desmoplakin)
- Liph (lipase H)
- Egfr (epidermal growth factor receptor)
- Pkp3 (plakophilin 3)
- Krt75 (keratin 75)

Gene set: MP:0003812 abnormal hair medulla
